19088021-supptable2
Homo sapiens, Harmonizome dataset GeneSigDB Published Gene Signatures

Study: PMID:19088021
Link: http://genesigdb.org/genesigdb/signaturedetail.jsp?signatureId=19088021-supptable2
Set type: PubMedID
Association: gene-PubMedID associations by PubMedID of publication reporting gene signature
Measurement: association by data aggregation

Genes (695):
NNT TFAP2A EPDR1 SOCS6 SAMHD1 POLR3D TMED10 CTNNB1 SMG5 TRIM22 TSPAN31 CMSS1 NAV2 SVIL TMEM176B MXRA7 CADPS PCGF2 UBA7 HIVEP3 BBX RPS19BP1 RNLS SUGP2 SMAP1
PCP4 ZBTB38 ESCO1 LURAP1L RBM6 DMXL2 MESD CD274 CITED2 KIF3B TAF1B METTL17 LAP3 CYP2B6 POFUT3 IFIT5 MRPL27 BTBD7 CEACAM5 SGCB KCNH8 EGFR PARP12 GBP5 GSPT1
CPNE1 BST2 EPB41L4B ANP32E HLA-DQA2 TSR1 PMS2CL TP53TG1 WDR7 EIF5A SH2B3 TIFA GMEB2 CDCA2 RPS6 SMAD2 SLC35E4 COBLL1 SECTM1 KLC1 STAG3L1 PRR11 USP6 KAT2B RAP2A
JADE1 CEP68 USP13 OVOL1 PLCB4 SLC3A1 STAG3L3 PGM2 TFEB GALNT11 POLR1B PPP1R14D SEZ6L2 PRAP1 SKIC3 ANKH UBR7 TEAD1 SEMA5A MUC20 SCAMP2 BTG3 PLAGL2 LY6G6D SEC22C
TFEC WARS1 H2BC8 EMC1 CBFA2T2 CD200 ZNF721 NXPH4 OCIAD1 IGF1R ULBP2 NF2 STAU1 RPIA DUSP4 NCOA5 ZNF785 AARS2 NT5E PLXNB2 IL15 RC3H2 TATDN3 SOWAHC TRIB2
MED11 TIMM21 EPG5 TXNL1 GPATCH2L E2F3 CD84 FIBCD1 DPEP1 SYK FPR3 CEP126 CBR4 LAPTM4B SPINK1 TUG1 DDC WWP1 CFTR EIF5B ANO9 SLC20A2 WDFY1 ERAP1 PRIMPOL
EIF5 ZIC2 ZNF286A TRIM7 ASPH DAB2 CERT1 CD53 STXBP4 FAXDC2 OPN3 TMEM117 WDR76 CDC42SE1 LSM5 OSR2 MS4A6A KDSR BUB3 ACACA ECI1 DPH1 PIK3AP1 HLA-DPA1 IRX3
HPF1 USP37 TMPRSS3 MLH1 CASP2 LMO4 PRSS23 SLC2A5 CARHSP1 ARLN ST6GALNAC2 CAPS SNX30 TTI1 AUTS2 PATJ CRIPTO3 BMAL2 HEXA PSME1 GZMA RBBP8 LAIR1 FCGR1A MED13
PGM3 ETNK1 TES CSRP2 DCUN1D4 LINC00467 POLH PBX1 CXCL10 KAT6A FER1L4 ANKRD23 EPM2AIP1 SYNE3 TNFSF13B RPL22L1 EEIG2 HLA-DRB1 MRPS31 CD8A SATB2 DAPK2 RPS27L CD109 ITCH
CTDSP2 IFIT3 ITK SMIM20 SLC18B1 KAZN KLHL3 ERP27 PDS5B THUMPD3 FUT8 FXR2 LRRC19 CLCN7 AGR2 ADGRG6 IRAK1BP1 XAF1 FXN SPAG16 FRAS1 PPP2R2A PPDPF CCR1 CTNNBL1
TSC22D1 C1QTNF3 RNF19B KMT2A USP18 GPRIN2 KRT23 TXNIP TRGC2 PDCD4 EPOR IL18BP CD9 PLLP ZNF618 ZBTB7A PRPF38B AREG MUM1 LAMB1 TFCP2L1 PCDHGC5 CEBPA NDUFC2 PLXDC1
CAMKK2 PML HSPH1 LIX1L MIX23 HLA-DPB1 IFT57 RABEP1 ZBTB20 GBP2 MCM5 PARP2 GRPEL1 SFXN1 S100PBP SNX1 C18ORF21 SLC25A4 APOC1 NES SETDB2 ZC3H7B ATP6V1D S100A10 SRGAP2
ATXN1 SEC63 LGALS8 F12 ACVR1B VIL1 TMF1 HSD11B2 CGN AZI2 NMI SH2D4A XYLT1 PRR5L GZMH ALKBH2 DEPDC1 SRSF6 LTN1 CLDN3 GPR157 TREX1 TMED7 ID1 PRR15
ACBD5 HTATIP2 AQR KHDRBS3 APOL3 ICAM1 KNL1 C5orf15 C8orf58 PEX16 ZNF397 ATXN7 LRRFIP1 PRLR ZNF503 RERE CUX1 IRF1 UBE2L6 PLAGL1 LTBP1 SAMD9L CHMP7 GABRP ASAH2B
TRMT13 ZNF423 EIF3B TIAM1 ROBO3 SMARCC2 TMEM201 SLC26A3 PSMB9 SCAF4 VRK2 RSF1 KMT5A PBK STAG1 TGFBI VANGL2 CCL5 TREM1 BLOC1S2 CCDC25 TGFBR2 TENT5A IFI30 BOD1L1
CD38 TXNDC9 ME2 RCHY1 PDCD6 SERPINE2 LINC00324 SLC39A10 FBXO16 CTTNBP2 QPRT SLC35E1 SND1 HSPA4L KLHL23 CDX2 SRPRB MS4A4A ACBD6 PURA VAV3 RTN4 CIMAP1B IFI6 TAPT1
PPIB SLC25A13 RUBCNL TGOLN2 LCP2 SETD7 FARP1 RAB5IF ATP9A CAB39L KDELR3 FOXD1 MUC5AC SAV1 IER3IP1 HPSE FGFR4 GNLY RASSF1 DOCK4 UQCR10 MYRIP DDX27 PTPRO LARS1
P4HA1 CUL4A SLC35D3 TUFT1 PLEK STRN3 ANKHD1 MLF1 TMEM107 PALM2AKAP2 IGF2BP3 SLC25A27 SMAD5 C21orf91 JKAMP KLF7 FAM169A FAM8A1 MCUB NHSL1 NR1I2 CNIH1 LRATD1 AK2 ARIH2
CHMP4B H2AJ KRT7 BTG1 ZFP64 PPP4R3A LAIR2 PGAM4 CCDC88C RELCH BCL11A WDR54 PLEKHA5 TLR3 TPGS2 GOSR1 NSD2 LIPA PHF20 SYTL2 PCLO ISG20 PSME2 WTAP LPIN1
EIF5AL1 CTDSPL2 SRGAP2C HAUS1 GPSM2 RNF138 TRIM38 SCAP APBB1IP RBP1 CADPS2 PANK4 EREG GAD1 FABP1 NOTCH2NLA RPL36AL RNF43 FAM149A SBNO1 APOL6 HSD3B7 RXRA MANEA FBXL16
PROSER2 NT5DC2 NECTIN1 HMGCS2 LYRM2 ATP5F1E JUN ASPHD2 CTTNBP2NL CEP97 NAA38 SMARCE1 CEPT1 CCNO GFM2 CDC14B NUP210 TRABD2A PHYKPL SCAF11 AIF1 RBMS2 SRP72 ZNF704 TRPM6
SIPA1L3 FBXO8 HLA-DRA PTPRD PPHLN1 ZBTB10 SLC26A2 CNOT9 C1QC ARK2N ZFAND6 INTS10 RAB27B PRMT5 MTHFD2 IFNAR1 SLC25A51 UBA6 CAMK2N2 TMCC1 DDB2 CHD1L TULP3 SEPSECS PMEPA1
CHD8 MIR155 NXPE4 RAB8B MAN2A1 REG4 CYB5D1 HDHD2 PSIP1 FERMT1 DDX60 RETREG1 ATP10B SMARCC1 CD40 ZNF639 PTCH1 TTC28-AS1 HNRNPL MANBA ATP10D KAT6B NUFIP1 TNFRSF11A EGR1
NIPAL2 MSH3 NARS1 TPBG GFPT2 HID1 PRF1 AXIN2 SPATA33 ZWILCH HOXC6 GPX2 HENMT1 HPS5 ETV5 KCNMB4 STAT1 BTN3A3 GALNT6 APOBEC3G ENPP3 ITGAE RARRES1 DGCR8 NIPBL
LYSMD2 WIPI2 HLA-DQB1 MUC12 HLA-DMA ERO1B DUSP18 CAPN1 C18orf32 GATA6 GXYLT2 SHANK2 RNASET2 HLA-DMB TLCD3A TRAF5 PHACTR2 RAI1 PCM1 NAGK RAB32 FAS SAP30 ENGASE C1QB
RSPH1 TNFSF9 POLQ EXOSC9 GIMAP5 ZNF652 CTSB CHN2 ZNF148 CCL8 SRSF11 SGPP2 GPNMB IL22RA1 APIP TMEM176A SMAD4 NUP88 METTL4 MICAL2 MIDEAS ATP5F1A TPM4 IDO1 TSLIG1
NRDE2 CD163 BAG5 COPS2 ZMYND12 GCAT ELOVL7 DDAH2 DRAM1 ARPP19 CDHR1 CXCL9 NCBP3 CNOT7 WRN CD74 PCCB OAS2 AMFR STX16 STIM2 SLC38A1 METTL21A TYMS RIOK3
ATXN2 TMEM50B LYG1 PIGZ RCOR1 DOCK5 CDC42EP1 NCK2 PKN3 EMC3 SANBR AFG2B MOGAT3 TRNP1 KRT20 CHD7 RPAIN IRAK4 TBC1D30 CHAC2
